# ASCL2 (achaete-scute family bHLH transcription factor 2) (part 4 of 4)

Organism: Homo sapiens
Source: GTRD 20.06
Method: at least one ChIP-seq meta-cluster of the factor in the promoter, -1000 to +100 bp from the transcription start site

Bound genes, continued:
RN7SL774P, RN7SL832P, RNA5SP146, RNA5SP152, RNA5SP21, RNA5SP336, RNA5SP352, RNA5SP397, RNA5SP40, RNA5SP442, RNA5SP477, RNA5SP492, RNA5SP89, RNASE12, RNASEH1, RNASEH1-DT, RNASEH2B, RNASEH2C, RND3, RNF10, RNF11, RNF113A, RNF114, RNF115, RNF121,
RNF123, RNF13, RNF130, RNF135, RNF138, RNF139, RNF139-DT, RNF14, RNF141, RNF145, RNF149, RNF150, RNF157, RNF168, RNF169, RNF185, RNF186, RNF187, RNF19A, RNF207, RNF213-AS1, RNF216, RNF216P1, RNF217, RNF222,
RNF223, RNF224, RNF225, RNF227, RNF25, RNF31, RNF32, RNF32-DT, RNF34, RNF38, RNF43, RNF44, RNF6, RNF7, RNF8, RNFT1, RNFT1-DT, RNFT2, RNGTT, RNH1, RNMT, RNPC3, RNPC3-DT, RNPEP, RNPS1,
RNU1-108P, RNU11, RNU12, RNU2-17P, RNU2-2, RNU2-37P, RNU2-63P, RNU4-1, RNU4-12P, RNU4-60P, RNU4-86P, RNU4-91P, RNU4ATAC, RNU5A-1, RNU5B-1, RNU5D-1, RNU5E-1, RNU5E-4P, RNU6-1008P, RNU6-1055P, RNU6-1276P, RNU6-1309P, RNU6-174P, RNU6-2, RNU6-228P,
RNU6-240P, RNU6-361P, RNU6-433P, RNU6-563P, RNU6-7, RNU6-714P, RNU6-784P, RNU6-800P, RNU6-806P, RNU6-923P, RNU6-92P, RNU6-952P, RNU6ATAC, RNU7-116P, RNU7-27P, RNU7-59P, RNU7-65P, RNVU1-14, RNVU1-15, RNVU1-19, RNVU1-2, RNVU1-21, RNVU1-22, RNVU1-2A, RNVU1-4,
RNY1, RNY3, RNY4, RO60, ROBO3, ROCK1, ROCK2, ROMO1, ROR1, RORA-AS1, RORB, RORC, ROS1, RP1, RP2, RPA2, RPA3, RPAIN, RPAP1, RPAP2, RPAP3, RPE, RPF1, RPF2, RPGR,
RPGRIP1L, RPH3A, RPIA, RPL10, RPL10A, RPL11, RPL12, RPL13A, RPL13P5, RPL14, RPL15, RPL17, RPL17-C18orf32, RPL17P29, RPL18, RPL19, RPL21, RPL21P116, RPL21P2, RPL21P42, RPL22, RPL22L1, RPL23, RPL23A, RPL23AP79,
RPL24, RPL24P8, RPL26, RPL26L1, RPL26L1-AS1, RPL27, RPL27A, RPL28, RPL29, RPL3, RPL30, RPL31, RPL32, RPL32P3, RPL32P30, RPL34, RPL34-DT, RPL34P29, RPL35, RPL35A, RPL36, RPL36A, RPL36A-HNRNPH2, RPL36AL, RPL36AP21,
RPL37, RPL37A, RPL37A-DT, RPL38, RPL4, RPL41, RPL5, RPL6, RPL7, RPL7A, RPL7AP26, RPL7AP4, RPL7AP47, RPL7L1, RPL7L1P8, RPL7P30, RPL7P37, RPL7P56, RPL8, RPL9, RPLP0, RPLP1, RPLP2, RPN1, RPN2,
RPP14, RPP25L, RPP38, RPP38-DT, RPPH1, RPRD1A, RPRD1B, RPRD2, RPRM, RPS10, RPS10-NUDT3, RPS11, RPS12, RPS13, RPS14, RPS15, RPS15A, RPS16, RPS17, RPS18, RPS19, RPS19BP1, RPS2, RPS20, RPS20P23,
RPS20P29, RPS21, RPS21-DT, RPS24P12, RPS25, RPS26, RPS27, RPS27A, RPS27L, RPS27P30, RPS28, RPS29, RPS3, RPS3A, RPS4Y1, RPS5, RPS6, RPS6KA2, RPS6KA4, RPS6KA5, RPS6KB1, RPS6KB2, RPS6KC1, RPS7, RPS8,
RPS9, RPSA, RPSAP31, RPTOR, RPUSD2, RPUSD3, RPUSD4, RRAGA, RRAGB, RRAGC, RRAGC-DT, RRAGD, RRAS, RRM1, RRM2B, RRN3, RRN3P1, RRP1, RRP12, RRP15, RRP1B, RRP8, RRP9, RRS1, RRS1-DT,
RSAD2, RSBN1, RSBN1L, RSF1, RSL1D1, RSL24D1, RSPH14, RSPH3, RSRC1, RSRC2, RSRP1, RTEL1, RTEL1-TNFRSF6B, RTF2, RTL10, RTL8C, RTN1, RTN3, RTN4, RTN4IP1, RTN4R, RTRAF, RTTN, RUBCN, RUBCNL,
RUFY1, RUFY3, RUFY4, RUNDC3B, RUSF1, RUSF1-DT, RUVBL1, RUVBL1-AS1, RUVBL2, RWDD1, RWDD2B, RWDD3, RWDD3-DT, RWDD4, RXFP4, RXRB, RXYLT1, RYK, S100A1, S100A10, S100A11, S100A13, S100PBP, SAAL1, SAMD10,
SAMD13, SAMD4B, SAMD9, SAMHD1, SAMM50, SAMM50P1, SAMMSON, SAMSN1, SAMTOR, SAP18, SAP30, SAP30-DT, SAP30L, SAP30L-AS1, SAPCD2, SAR1A, SAR1B, SARM1, SARNP, SARS2, SART1, SASH1, SASS6, SATB1, SAV1,
SAXO1, SAXO2, SAXO4, SAYSD1, SBDSP1, SBF2, SBNO1, SBNO1-AS1, SBNO2, SC5D, SCAF1, SCAF11, SCAF4, SCAF8, SCAI, SCAMP1, SCAMP1-AS1, SCAMP2, SCAMP3, SCAMP4, SCAMP5, SCAND1, SCAND3, SCAND3-AS1, SCAP,
SCAPER, SCARF2, SCARNA13, SCARNA16, SCARNA17, SCARNA2, SCCPDH, SCFD1, SCFD2, SCG3, SCGB2A1, SCGB2B2, SCGN, SCIN, SCIRT, SCLT1, SCLY, SCMH1, SCN3B, SCN4B, SCNN1A, SCNN1D, SCO1, SCOC, SCP2,
SCRIB, SCRN3, SDAD1, SDC2, SDCBP, SDCCAG8, SDE2, SDF2, SDF4, SDHAF1, SDHAF2, SDHAF3, SDHAF4, SDHAP2, SDHAP3, SDHB, SDK1, SDR39U1, SDR42E1, SEC11A, SEC13, SEC14L1, SEC14L5, SEC22A, SEC22B,
SEC22C, SEC23A, SEC23B, SEC23IP, SEC24A, SEC24B, SEC24B-AS1, SEC24C, SEC24D, SEC31A, SEC61A1, SEC61B, SEC61G, SEC61G-DT, SEC62, SEC63, SECISBP2, SECISBP2L, SEH1L, SEL1L, SEL1L2, SELENBP1, SELENOF, SELENOH, SELENOI,
SELENOK, SELENOM, SELENOOLP, SELENOP, SELENOT, SELENOW, SEM1, SEMA3B, SEMA3C, SEMA4A, SEMA4B, SEMA5B, SEMA6A, SENP1, SENP2, SENP5, SENP7, SEPHS1, SEPSECS, SEPTIN10, SEPTIN11, SEPTIN2, SEPTIN4-AS1, SEPTIN5, SEPTIN7,
SEPTIN7-DT, SEPTIN7P13, SEPTIN7P2, SEPTIN9, SERBP1, SERF2, SERGEF, SERINC1, SERINC2, SERP1, SERPINA11, SERPINH1, SERPINI1, SERTAD2, SERTAD3, SERTAD3-AS1, SERTAD4, SET, SETBP1, SETD1A, SETD2, SETD3, SETD4, SETD5, SETD9,
SETDB1, SETDB2, SETMAR, SETX, SEZ6, SEZ6L2, SF1, SF3A1, SF3A2, SF3A3, SF3B1, SF3B2, SF3B4, SF3B5, SF3B6, SFI1, SFN, SFPQ, SFR1, SFSWAP, SFT2D1, SFT2D2, SFTPA2, SFXN5, SGK2,
SGK3, SGMS1, SGMS2, SGO1, SGO2, SGSM2, SGTB, SH2D4A, SH2D5, SH2D7, SH3BGR, SH3BGRL3, SH3BP2, SH3BP5, SH3BP5L, SH3D19, SH3GLB2, SH3KBP1, SH3RF1, SH3RF2, SH3TC1, SH3YL1, SHANK2, SHARPIN, SHB,
SHC1, SHC4, SHH, SHISA5, SHLD1, SHLD3, SHMT1, SHOC2, SHPK, SHPRH, SHQ1, SHROOM3, SI, SIAH2, SIDT2, SIK2, SIK3, SIKE1, SIL1, SIM2, SIN3A, SINHCAF, SIPA1, SIPA1L1, SIPA1L3,
SIRAL1, SIRAL2, SIRT2, SIRT3, SIRT4, SIRT6, SIVA1, SIX4, SKA1, SKA2, SKA3, SKAP2, SKIC2, SKIC3, SKIC8, SKIDA1, SKP1, SKP2, SLA, SLAIN1, SLAIN2, SLBP, SLC10A7, SLC11A2, SLC12A1,
SLC12A2, SLC12A2-DT, SLC12A9, SLC15A2, SLC15A4, SLC16A1, SLC16A3, SLC17A4, SLC18A1, SLC18B1, SLC19A2, SLC1A4, SLC1A5, SLC20A2, SLC22A10, SLC22A11, SLC22A23, SLC24A1, SLC24A4, SLC25A1, SLC25A12, SLC25A13, SLC25A16, SLC25A18, SLC25A19,
SLC25A24, SLC25A25, SLC25A26, SLC25A27, SLC25A3, SLC25A32, SLC25A33, SLC25A35, SLC25A36, SLC25A37, SLC25A38, SLC25A4, SLC25A40, SLC25A44, SLC25A45, SLC25A46, SLC25A51, SLC25A6, SLC26A6, SLC27A4, SLC27A5, SLC28A2-AS1, SLC29A2, SLC2A1, SLC2A1-DT,
SLC2A10, SLC2A5, SLC2A9, SLC2A9-AS1, SLC30A10, SLC30A4, SLC30A6, SLC30A6-DT, SLC30A7, SLC30A9, SLC31A1, SLC31A2, SLC33A1, SLC35A1, SLC35A3, SLC35A4, SLC35A5, SLC35B1, SLC35B4, SLC35D2, SLC35D4, SLC35E1, SLC35E3, SLC35F2, SLC35F3,
SLC35F5, SLC35F6, SLC35H1, SLC36A1, SLC36A4, SLC37A2, SLC37A3, SLC37A4, SLC38A1, SLC38A10, SLC38A11, SLC38A2, SLC38A2-AS1, SLC38A4-AS1, SLC38A6, SLC39A1, SLC39A10, SLC39A11, SLC39A6, SLC39A7, SLC39A9, SLC3A2, SLC40A1, SLC41A3, SLC43A1,
SLC44A1, SLC44A2, SLC44A3-AS1, SLC45A4, SLC48A1, SLC4A10, SLC4A1AP, SLC4A7, SLC50A1, SLC52A3, SLC5A6, SLC60A1, SLC60A2, SLC60A2-DT, SLC61A1, SLC6A6, SLC71A1, SLC7A11, SLC7A2, SLC7A6OS, SLC7A7, SLC7A8, SLC9A1, SLC9A6, SLC9A8,
SLC9A9, SLC9B1, SLC9B2, SLCO3A1, SLCO4A1, SLCO4A1-AS1, SLEAR, SLF1, SLFN13, SLFN5, SLIRP, SLIRP-OT1, SLK, SLMAP, SLPI, SLTM, SLU7, SLX4IP, SLX9, SMAD3, SMAD3-AS1, SMAD4, SMAD5, SMAD7, SMAGP,
SMARCA2, SMARCAD1, SMARCAD1-DT, SMARCC1, SMARCD1, SMARCD2, SMARCE1, SMC2, SMC3, SMC4, SMC5, SMC6, SMCO4, SMDT1, SMG1P3, SMG5, SMG6, SMG7, SMG7-AS1, SMG8, SMG9, SMIM10L1, SMIM12, SMIM13, SMIM14,
SMIM14-DT, SMIM15, SMIM19, SMIM20, SMIM26, SMIM28, SMIM29, SMIM30, SMIM31, SMIM7, SMNDC1, SMOX, SMPD2, SMPD4, SMPDL3A, SMPDL3B, SMU1, SMUG1, SMURF2, SMYD5, SNAI1, SNAI2, SNAP23, SNAP29, SNAP47,
SNAPC1, SNAPC3, SNAPC4, SNAPC5, SNAPIN, SND1, SNF8, SNHG1, SNHG10, SNHG11, SNHG12, SNHG15, SNHG16, SNHG17, SNHG20, SNHG21, SNHG25, SNHG29, SNHG3, SNHG33, SNHG4, SNHG5, SNHG7, SNHG8, SNIP1,
SNORA13, SNORA14B, SNORA16A, SNORA17A, SNORA17B, SNORA21, SNORA24, SNORA24B, SNORA38, SNORA50C, SNORA58B, SNORA60, SNORA71A, SNORA78, SNORA9, SNORC, SNORD101, SNORD104, SNORD12C, SNORD13, SNORD15A, SNORD19, SNORD25, SNORD26, SNORD27,
SNORD32A, SNORD33, SNORD34, SNORD42B, SNORD43, SNORD45C, SNORD46, SNORD50B, SNORD54, SNORD55, SNORD58B, SNORD71, SNORD95, SNRK, SNRNP200, SNRNP25, SNRNP27, SNRNP35, SNRNP40, SNRNP70, SNRPA, SNRPA1, SNRPA1-DT, SNRPB, SNRPB2,
SNRPC, SNRPD1, SNRPD2, SNRPD3, SNRPE, SNRPF, SNRPF-DT, SNRPG, SNU13, SNW1, SNX1, SNX10, SNX10-AS1, SNX11, SNX12, SNX13, SNX14, SNX15, SNX16, SNX17, SNX19, SNX21, SNX25, SNX27, SNX3,
SNX30, SNX30-DT, SNX31, SNX32, SNX33, SNX4, SNX5, SNX7, SNX8, SOAT1, SOCS4, SOCS5, SOCS7, SOD1, SOD2, SON, SORBS1, SORBS2, SORL1, SORT1, SOS1, SOWAHB, SOWAHC, SOX2-OT, SOX6,
SP1, SP110, SP3, SP4, SP6, SP8, SPACA6, SPACA9, SPAG1, SPAG16, SPAG17, SPAG5, SPAG7, SPAG8, SPAG9, SPAST, SPATA2, SPATA20, SPATA32, SPATA41, SPATA6L, SPATA7, SPATS2, SPCS1, SPCS2,
SPCS3, SPCS3-AS1, SPECC1, SPECC1L, SPECC1L-ADORA2A, SPEF2, SPG11, SPG21, SPHK1, SPHK2, SPICE1, SPIDR, SPIN1, SPIN3, SPIN4, SPINDOC, SPINK8, SPINT2, SPIRE1, SPMAP2, SPOP, SPOPL, SPOUT1, SPPL2B, SPPL3,
SPR, SPRED1, SPRED2, SPRING1, SPRY1, SPRYD3, SPRYD4, SPRYD7, SPSB1, SPTBN1, SPTBN4, SPTLC1, SPTLC3, SPTSSB, SPTY2D1, SQSTM1, SRA1, SRBD1, SRC, SRCAP, SRCAP-AS1, SRD5A1, SREBF1, SREBF2, SREK1,
SREK1IP1, SRFBP1, SRGAP1, SRGAP3, SRI, SRM, SRP14, SRP14-DT, SRP19, SRP54, SRP68, SRP72, SRP72P2, SRP9, SRPK2, SRPRA, SRPRB, SRR, SRRD, SRRM1, SRRM5, SRRT, SRSF1, SRSF10, SRSF11,
SRSF2, SRSF4, SRSF5, SRSF6, SRSF7, SRSF9, SRXN1, SS18, SS18L2, SSB, SSBP1, SSH2, SSH3, SSNA1, SSR2, SSR3, SSR4, SSR4P1, SSRP1, SSTR5, SSTR5-AS1, SSU72, SSU72-AS1, ST13, ST18-AS3,
ST20, ST20-MTHFS, ST3GAL1, ST3GAL6, ST6GAL1, ST6GAL2, ST6GALNAC1, ST6GALNAC4, ST7-AS1, ST7-AS2, ST7-OT4, ST7L, ST8SIA1, STAG1, STAG1-DT, STAG3L3, STAG3L4, STAG3L5P, STAM, STAM-DT, STAM2, STAMBP, STARD10, STARD3, STARD5,
STARD6, STARD7, STARD9, STAT1, STAT2, STAT3, STAT6, STAU1, STAU2, STC2, STEAP1, STEAP2, STEAP2-AS1, STEAP4, STIL, STIM1, STIM2, STIM2-AS1, STING1, STIP1, STK11IP, STK24, STK3, STK32A, STK32C,
STK36, STK38L, STMN3, STMP1, STN1, STOML1, STOML2, STON2, STOX2, STPG1, STPG2, STRA6, STRADA, STRADB, STRAP, STRBP, STRIP1, STT3A, STT3A-AS1, STUM, STX10, STX16, STX16-NPEPL1, STX17, STX18,
STX18-AS1, STX19, STX3, STX6, STXBP3, STXBP4, STXBP5-AS1, STXBP5L, STYK1, STYX, STYXL1, SUB1, SUCLA2, SUCLA2-AS1, SUCLG1, SUCLG2, SUCLG2-DT, SUDS3, SUGCT, SUGP2, SUGT1, SUGT1-DT, SUGT1P1, SUGT1P3, SUGT1P4-STRA6LP,
SUGT1P4-STRA6LP-CCDC180, SULF1, SULT1A1, SULT6B1, SUMF2, SUMO2P19, SUOX, SUPT16H, SUPT20H, SUPT3H, SUPT5H, SUPT6H, SUPT7L, SUPV3L1, SUZ12, SV2B, SVIL-AS1, SVIP, SVOP, SVOPL, SWSAP1, SWT1, SYAP1, SYCP2, SYDE2,
SYF2, SYMPK, SYNCRIP, SYNE1, SYNE2, SYNGR4, SYNJ1, SYNJ2BP, SYNJ2BP-COX16, SYNRG, SYPL1, SYS1-DBNDD2, SYT4, SYT7, SYT8, SYTL1, SYTL2, SYTL5, SYVN1, SZRD1, SZT2, TAB1, TAB3, TACC1, TACC2,
TACO1, TACR1-AS1, TACSTD2, TADA1, TADA2A, TADA3, TAF1, TAF10, TAF11, TAF12, TAF13, TAF15, TAF1A, TAF1A-AS1, TAF1D, TAF2, TAF3, TAF4, TAF4B, TAF5, TAF7, TAF8, TAF9, TAFA2, TAGAP-AS1,
TAGLN2, TALDO1, TAMM41, TANGO2, TANK, TAOK1, TAOK3, TAP1, TAP2, TAPBP, TAPBPL, TAPT1, TARBP2, TARDBP, TARS1, TARS2, TAS1R1, TASOR2, TASP1, TATDN1, TATDN2, TATDN3, TAX1BP1, TAX1BP1-AS1, TBC1D12,
TBC1D13, TBC1D14, TBC1D15, TBC1D17, TBC1D19, TBC1D2, TBC1D20, TBC1D22A, TBC1D23, TBC1D2B, TBC1D31, TBC1D32, TBC1D4, TBC1D5, TBC1D8, TBC1D9, TBC1D9B, TBCB, TBCCD1, TBCD, TBCEL, TBCK, TBK1, TBKBP1, TBL1X,
TBL1XR1, TBL3, TBP, TBPL1, TBXAS1, TC2N, TCAF1, TCAIM, TCEA1, TCEA2, TCEANC, TCEANC2, TCERG1, TCF12, TCF7L2, TCHP, TCIRG1, TCP1, TCP11L1, TCP11L2, TCTA, TCTN1, TCTN3, TDG, TDP1,
TDP2, TDRD1, TDRD10, TDRD12, TDRD3, TDRKH, TDRKH-AS1, TEAD1, TEAD4, TEC, TECPR1, TECPR2, TEDC1, TEF, TEFM, Telomerase-vert, TEN1, TEN1-CDK3, TENT2, TENT4A, TENT5A, TEP1, TERC, TERF1, TESK2,
TESMIN, TET2, TEX14, TEX2, TEX22, TEX261, TEX30, TEX36, TEX38, TFAP2A, TFAP2B, TFAP2C, TFB1M, TFB2M, TFCP2, TFEB, TFF1, TFF3, TFG, TFIP11, TFIP11-DT, TFPT, TFRC, TG, TGDS,
TGFB2, TGIF1, TGM2, TGOLN2, TGS1, THADA, THAP1, THAP11, THAP12, THAP2, THAP3, THAP4, THAP5, THAP6, THAP7, THAP7-AS1, THAP9, THAP9-AS1, THBS1, THEM4, THEM6, THG1L, THOC1, THOC2, THOC3,
THOC5, THOP1, THRA, THRAP3, THRB, THSD4, THUMPD1, THUMPD2, THUMPD3, THUMPD3-AS1, TIA1, TIAL1, TIAM1, TIAM1-AS1, TICRR, TIFA, TIGAR, TIGD1, TIGD2, TIGD3, TIGD4, TIGD5, TIGD6, TIGD7, TIMCC,
TIMELESS, TIMM10, TIMM10B, TIMM13, TIMM17A, TIMM22, TIMM23, TIMM23B, TIMM29, TIMM50, TIMMDC1, TINF2, TIPARP, TIPIN, TIPRL, TIRAP, TJP2, TKT, TLCD1, TLCD5, TLDC2, TLE3, TLE5, TLK1, TLN1,
TLN2, TLNRD1, TLR3, TM2D1, TM2D2, TM2D3, TM4SF1, TM4SF1-AS1, TM4SF19-AS1, TM7SF2, TM7SF3, TM9SF1, TM9SF2, TM9SF3, TM9SF4, TMA16, TMA7, TMBIM1, TMBIM4, TMBIM6, TMC1, TMC6, TMCC1, TMCC1-DT, TMCC3,
TMCO1, TMCO6, TMED10, TMED2, TMED3, TMED4, TMED7, TMED7-TICAM2, TMED9, TMEFF2, TMEM101, TMEM105, TMEM106B, TMEM109, TMEM109-DT, TMEM115, TMEM116, TMEM120A, TMEM123, TMEM123-DT, TMEM125, TMEM126A, TMEM126B, TMEM127, TMEM128,
TMEM129, TMEM131, TMEM134, TMEM135, TMEM138, TMEM140, TMEM141, TMEM143, TMEM144, TMEM150C, TMEM154, TMEM160, TMEM161B, TMEM161B-DT, TMEM165, TMEM167A, TMEM167B, TMEM167B-DT, TMEM168, TMEM169, TMEM170A, TMEM175, TMEM177, TMEM179B, TMEM18,
TMEM181, TMEM183A, TMEM184A, TMEM184C, TMEM186, TMEM192, TMEM198B, TMEM208, TMEM209, TMEM210, TMEM214, TMEM216, TMEM222, TMEM232, TMEM234, TMEM238L, TMEM242, TMEM245, TMEM248, TMEM25, TMEM250, TMEM253, TMEM254, TMEM256, TMEM259,
TMEM26, TMEM260, TMEM266, TMEM267, TMEM33, TMEM35B, TMEM39A, TMEM39B, TMEM41A, TMEM41B, TMEM42, TMEM43, TMEM44, TMEM52, TMEM53, TMEM59, TMEM60, TMEM63A, TMEM63B, TMEM63C, TMEM65, TMEM67, TMEM68, TMEM69, TMEM70,
TMEM72, TMEM79, TMEM86A, TMEM87A, TMEM87B, TMEM91, TMEM94, TMEM97, TMEM98, TMEM9B, TMF1, TMOD3, TMPO, TMPOP2, TMPPE, TMPRSS11E, TMPRSS11F, TMPRSS13, TMPRSS3, TMPRSS4, TMT1A, TMTC2, TMTC3, TMUB2, TMX1,
TMX2, TMX2-CTNND1, TMX3, TNFAIP1, TNFAIP2, TNFRSF10A, TNFRSF10A-DT, TNFRSF10B, TNFSF10, TNFSF13, TNIK, TNIP1, TNK1, TNK2, TNKS2, TNKS2-DT, TNPO1, TNPO2, TNPO3, TNRC18, TNRC6A, TNRC6B, TNRC6C, TNS2, TOB1,
TOB1-AS1, TOB2, TOGARAM1, TOLLIP, TOM1L1, TOMM20, TOMM22, TOMM34, TOMM40, TOMM40L, TOMM5, TOMM6, TOMM7, TOMM70, TOP1, TOP2A, TOP2B, TOP3B, TOP6BL, TOPBP1, TOR1A, TOR1AIP1, TOR1AIP2, TOR1B, TOR2A,
TOX4, TP53BP1, TP53I13, TP53INP2, TP53RK, TPCN1, TPCN2, TPD52, TPD52L1, TPD52L2, TPGS1, TPGS2, TPI1P2, TPK1, TPM3, TPP2, TPR, TPRA1, TPRG1, TPRKB, TPST1, TPT1, TPX2, TRA2A, TRA2B,
TRAF3IP2, TRAF3IP2-AS1, TRAF4, TRAF6, TRAFD1, TRAIP, TRAJ38, TRAK1, TRAK2, TRAM1, TRAPPC10, TRAPPC11, TRAPPC13, TRAPPC14, TRAPPC2, TRAPPC2B, TRAPPC3, TRAPPC4, TRAPPC6A, TRAPPC6B, TRAPPC8, TRAPPC9, TRBV12-5, TRBV13, TRBV8-1,
TRCR1, TRD-AS1, TRDMT1, TREX1, TRGV5P, TRGV7, TRHDE, TRIAP1, TRIB1, TRIB3, TRIM14, TRIM23, TRIM24, TRIM25, TRIM28, TRIM29, TRIM3, TRIM33, TRIM35, TRIM37, TRIM4, TRIM41, TRIM44, TRIM45, TRIM46,
TRIM5, TRIM52, TRIM56, TRIM59, TRIM59-IFT80, TRIM65, TRIM69, TRIM9, TRIML1, TRIP10, TRIP11, TRIP12, TRIP4, TRIQK, TRIR, TRMT1, TRMT10C, TRMT11, TRMT112, TRMT13, TRMT1L, TRMT2A, TRMT44, TRMT5, TRMT6,
TRMT61A, TRMT61B, TRMU, TRNAU1AP, TRNT1, TRPC4AP, TRPC6P5, TRPC7, TRPM4, TRPM7, TRPM8, TRPT1, TRPV6, TRUB1, TRUB2, TSACC, TSC2, TSC22D1, TSC22D1-AS1, TSC22D4, TSEN15, TSEN2, TSFM, TSG101, TSHZ1,
TSHZ2, TSKU, TSKU-AS1, TSLIG1, TSLIG2, TSLIG3B, TSLIG3C, TSN, TSNAX, TSNAX-DISC1, TSNAX-DT, TSNAXIP1, TSPAN1, TSPAN10, TSPAN12, TSPAN13, TSPAN3, TSPAN33, TSPAN8, TSPAN9, TSPEAR, TSPEAR-AS1, TSPO, TSPYL1, TSPYL4,
TSR1, TSSC4, TSSK6, TSTD2, TSTD3, TTBK2, TTC1, TTC12, TTC12-DT, TTC13, TTC14, TTC14-DT, TTC17, TTC19, TTC21A, TTC23, TTC23L, TTC23L-AS1, TTC28-AS1, TTC3, TTC31, TTC32, TTC33, TTC36-AS1, TTC39A,
TTC39A-AS1, TTC39C, TTC4, TTC5, TTC7A, TTC7B-AS1, TTC8, TTC9, TTC9-DT, TTC9C, TTF1, TTI2, TTK, TTLL11, TTLL12, TTLL5, TTPAL, TTR, TUBA1B, TUBA8, TUBAP10, TUBB4B, TUBD1, TUBE1, TUBG1,
TUBGCP2, TUBGCP5, TUFT1, TULP3, TULP4, TUSC2, TUT1, TUT4, TUT7, TVP23B, TWF1, TWNK, TXLNA, TXLNGY, TXN, TXNDC11, TXNDC12, TXNDC15, TXNDC16, TXNDC17, TXNDC9, TXNL1, TXNL4A, TXNL4B, TXNRD1,
TYK2, TYMS, TYSND1, TYW1, TYW1B, TYW3, TYW5, TZMP1, U2AF1L4, U2AF2, U2SURP, U2SURP-AS1, U47924.2, U73169.1, UBA2, UBA3, UBA5, UBA52, UBA6, UBA6-DT, UBAC1, UBAC2, UBAC2-AS1, UBALD2, UBAP1,
UBAP2, UBAP2L, UBB, UBC, UBE2B, UBE2C, UBE2D2, UBE2D3, UBE2D4, UBE2E1, UBE2E2, UBE2E2-DT, UBE2F, UBE2F-SCLY, UBE2G2, UBE2H, UBE2J2, UBE2K, UBE2L3, UBE2L6, UBE2N, UBE2Q1, UBE2Q2, UBE2Q2P1, UBE2R2,
UBE2S, UBE2V1, UBE2V2, UBE2W, UBE2Z, UBE3B, UBE3C, UBE4A, UBIAD1, UBL5, UBL7, UBL7-DT, UBLCP1, UBN2, UBOX5, UBP1, UBQLN2, UBQLN4, UBR1, UBR2, UBR3, UBR4, UBR5, UBR7, UBTD1,
UBTF, UBXN1, UBXN10-AS1, UBXN2A, UBXN2B, UBXN4, UBXN7, UCHL1, UCHL3, UCHL5, UCK2, UCKL1, UEVLD, UFC1, UFD1, UFD1-AS1, UFL1, UFM1, UFSP1, UFSP2, UGCG, UGDH, UGDH-AS1, UGGT1, UGGT2,
UGT2B26P, UGT2B28, UGT2B4, UHMK1, UHRF2, UIMC1, ULBP1, ULK3, ULK4, UMAD1, UMODL1, UMPS, UNC119, UNC13A, UNC13B, UNC45A, UNC50, UNC5A, UNC5C, UNC80, UNC93B1, UPF1, UQCC1, UQCC2, UQCC3,
UQCC6, UQCR10, UQCRC1, UQCRC2, UQCRFS1-DT, UQCRH, UQCRQ, URGCP, UROD, UROS, USE1, USF1, USF3, USH1C, USHBP1, USO1, USP1, USP11, USP13, USP14, USP15, USP19, USP2, USP2-AS1, USP20,
USP22, USP24, USP25, USP28, USP3, USP30, USP33, USP34, USP34-DT, USP35, USP36, USP37, USP38, USP38-DT, USP39, USP4, USP40, USP42, USP43, USP45, USP46, USP46-DT, USP47, USP48, USP5,
USP53, USP54, USP8, USPL1, UTP11, UTP14A, UTP15, UTP25, UTP3, UTP6, UTRN, UTS2B, UVRAG, UVSSA, VAMP1, VAMP3, VAMP4, VAMP7, VAMP8, VAPA, VARS1, VARS2, VASP, VCF1, VCP,
VCPIP1, VCPKMT, VDAC2, VDR, VEGFA, VEPH1, VEZT, VGLL4, VIL1, VILL, VIM, VIM-AS1, VIPAS39, VIPR1, VIRMA, VIRMA-DT, VMA12, VMA22, VMP1, VNN2, VPS11, VPS13A, VPS13A-AS1, VPS13B, VPS13B-DT,
VPS13C, VPS13D, VPS16, VPS18, VPS25, VPS26A, VPS26B, VPS26C, VPS28, VPS29, VPS33A, VPS33B, VPS33B-DT, VPS35L, VPS36, VPS37A, VPS37B, VPS39, VPS41, VPS45, VPS4A, VPS4B, VPS50, VPS51, VPS52,
VPS53, VPS54, VPS72, VRK2, VRK3, VRTN, VSIG10, VSIG10L, VSTM5, VTA1, VTI1A, VTI1B, VTN, VTRNA1-2, VWA5B2, VWA8, VWA8-AS1, VWDE, WAC, WAPL, WAPL-DT, WARS1, WARS2-AS1, WASF1, WASF3,
WASHC4, WASHC5, WASL, WASL-DT, WBP2, WBP2NL, WBP4, WDFY1, WDFY2, WDFY3, WDFY3-AS2, WDHD1, WDPCP, WDR11, WDR11-DT, WDR12, WDR18, WDR19, WDR20, WDR25, WDR26, WDR27, WDR31, WDR33, WDR35,
WDR35-DT, WDR36, WDR37, WDR4, WDR41, WDR43, WDR45B, WDR46, WDR47, WDR48, WDR53, WDR54, WDR55, WDR59, WDR5B, WDR6, WDR7, WDR70, WDR74, WDR75, WDR77, WDR82, WDR83, WDR83OS, WDR87,
WDR89, WDR93, WDTC1, WEE1, WEE2-AS1, WFDC3, WHAMM, WHR1, WIF1, WIPF2, WIZ, WNK1, WNK4, WNT10A, WNT2, WNT5A, WSB1, WSB2, WTAP, WTAPP1, WWC1, WWP1, WWP1-AS1, WWTR1, XDH,
XKR4-AS1, XKR9, XNDC1N, XPA, XPC, XPNPEP3, XPO1, XPO5, XPO6, XPOT, XPOTP1, XRCC2, XRCC4, XRCC5, XRN1, XRN2, XRRA1, XTBD1, XYLB, XYLT2, YAE1, YAE1-DT, YAF2, YAP1, YAP1-DT,
YARS1, YARS2, YBEY, YBX3, YDJC, YEATS4, YES1, YIF1A, YIPF1, YIPF2, YIPF3, YIPF4, YIPF5, YIPF6, YIPF7, YJU2B, YKT6, YLPM1, YME1L1, YOD1, YTHDC1, YTHDC2, YTHDF1, YTHDF2, YTHDF3,
YWHAB, YWHAE, YWHAG, YWHAZ, Y_RNA, Z93241.1, Z93930.3, Z94721.1, Z95114.4, Z99572.1, Z99774.1, ZAR1L, ZBED11, ZBED3, ZBED3-AS1, ZBED5, ZBED5-AS1, ZBED8, ZBED8L, ZBTB10, ZBTB11, ZBTB11-AS1, ZBTB14, ZBTB16, ZBTB17,
ZBTB18, ZBTB20, ZBTB20-AS4, ZBTB26, ZBTB34, ZBTB35, ZBTB37, ZBTB4, ZBTB40, ZBTB41, ZBTB43, ZBTB45, ZBTB48, ZBTB49, ZBTB6, ZBTB7B, ZBTB7C, ZBTB9, ZC2HC1C, ZC3H10, ZC3H12C, ZC3H13, ZC3H15, ZC3H3, ZC3H6,
ZC3H7A, ZC3H7B, ZC3HAV1, ZC3HAV1L, ZC3HC1, ZC4H2, ZCCHC10, ZCCHC17, ZCCHC2, ZCCHC4, ZCCHC7, ZCCHC8, ZCCHC9, ZCRB1, ZCWPW1, ZCWPW2, ZDHHC1, ZDHHC14, ZDHHC16, ZDHHC17, ZDHHC18, ZDHHC21, ZDHHC23, ZDHHC24, ZDHHC3,
ZDHHC4, ZDHHC5, ZDHHC6, ZDHHC9, ZFAND1, ZFAND2A, ZFAND2A-DT, ZFAND2B, ZFAND3, ZFAND3-DT, ZFAND4, ZFAND5, ZFAND6, ZFAS1, ZFAT, ZFC3H1, ZFHX3, ZFHX4, ZFHX4-AS1, ZFP14, ZFP3-DT, ZFP30, ZFP37, ZFP62, ZFP64,
ZFP82, ZFP91, ZFPL1, ZFPM2, ZFR, ZFYVE1, ZFYVE16, ZFYVE19, ZFYVE21, ZFYVE27, ZFYVE28, ZG16B, ZGPAT, ZGRF1, ZHX1, ZHX1-C8orf76, ZIM2-AS1, ZKSCAN2, ZKSCAN3, ZKSCAN4, ZKSCAN5, ZKSCAN7, ZKSCAN8, ZMAT2, ZMAT3,
ZMAT5, ZMPSTE24, ZMYM1, ZMYM5, ZMYM6, ZMYND11, ZMYND12, ZMYND8, ZNF10, ZNF100, ZNF106, ZNF107, ZNF112, ZNF12, ZNF121, ZNF133, ZNF135, ZNF136, ZNF138, ZNF14, ZNF141, ZNF143, ZNF143-AS1, ZNF146, ZNF148,
ZNF155, ZNF16, ZNF160, ZNF165, ZNF169, ZNF17, ZNF174, ZNF175, ZNF18, ZNF180, ZNF181, ZNF184, ZNF185, ZNF189, ZNF19, ZNF195, ZNF20, ZNF200, ZNF202, ZNF211, ZNF212, ZNF213, ZNF213-AS1, ZNF214, ZNF217,
ZNF219, ZNF22-AS1, ZNF221, ZNF222, ZNF223, ZNF224, ZNF225, ZNF225-AS1, ZNF226, ZNF227, ZNF229, ZNF230, ZNF230-DT, ZNF232, ZNF232-AS1, ZNF233, ZNF234, ZNF235, ZNF236, ZNF236-DT, ZNF24, ZNF248, ZNF25, ZNF25-DT, ZNF252P,
ZNF252P-AS1, ZNF254, ZNF256, ZNF26, ZNF260, ZNF264, ZNF266, ZNF268, ZNF271P, ZNF274, ZNF28, ZNF280D, ZNF282, ZNF283, ZNF284, ZNF285, ZNF286A, ZNF286B, ZNF296, ZNF3, ZNF30, ZNF300, ZNF302, ZNF304, ZNF311,
ZNF317, ZNF318, ZNF320, ZNF326, ZNF329, ZNF331, ZNF335, ZNF337, ZNF337-AS1, ZNF33A, ZNF33B, ZNF34, ZNF341-AS1, ZNF343, ZNF347, ZNF35, ZNF350, ZNF354B, ZNF37A, ZNF37BP, ZNF382, ZNF383, ZNF384, ZNF385A, ZNF391,
ZNF394, ZNF395, ZNF396, ZNF397, ZNF398, ZNF407, ZNF407-AS1, ZNF408, ZNF41, ZNF410, ZNF415, ZNF416, ZNF417, ZNF418, ZNF419, ZNF420, ZNF425, ZNF426, ZNF426-DT, ZNF428, ZNF432, ZNF433, ZNF433-AS1, ZNF436-AS1, ZNF439,
ZNF44, ZNF440, ZNF441, ZNF442, ZNF443, ZNF444, ZNF446, ZNF45, ZNF451, ZNF460, ZNF460-AS1, ZNF461, ZNF462, ZNF468, ZNF470, ZNF470-DT, ZNF473, ZNF483, ZNF484, ZNF487, ZNF490, ZNF491, ZNF493, ZNF501, ZNF502,
ZNF506, ZNF507, ZNF510, ZNF513, ZNF518A, ZNF524, ZNF527, ZNF528, ZNF528-AS1, ZNF529, ZNF529-AS1, ZNF530, ZNF540, ZNF542P, ZNF543, ZNF544, ZNF546, ZNF547, ZNF548, ZNF549, ZNF550, ZNF551, ZNF554, ZNF555, ZNF563,
ZNF564, ZNF565, ZNF566, ZNF566-AS1, ZNF567, ZNF568, ZNF569, ZNF56P, ZNF570, ZNF571, ZNF573, ZNF574, ZNF575, ZNF576, ZNF579, ZNF580, ZNF581, ZNF583, ZNF584, ZNF585A, ZNF585B, ZNF586, ZNF587B, ZNF589, ZNF592,
ZNF593, ZNF599, ZNF600, ZNF606, ZNF606-AS1, ZNF607, ZNF608, ZNF609, ZNF610, ZNF611, ZNF613, ZNF614, ZNF615, ZNF616, ZNF619, ZNF620, ZNF621, ZNF622, ZNF623, ZNF624, ZNF625, ZNF627, ZNF639, ZNF641, ZNF649,
ZNF652-AS1, ZNF654, ZNF664, ZNF669, ZNF670, ZNF670-ZNF695, ZNF674, ZNF674-AS1, ZNF677, ZNF680, ZNF682, ZNF684, ZNF687, ZNF687-AS1, ZNF69, ZNF691, ZNF691-DT, ZNF692, ZNF696, ZNF697, ZNF7, ZNF70, ZNF700, ZNF702P, ZNF704,
ZNF706, ZNF708, ZNF709, ZNF713, ZNF721, ZNF736, ZNF74, ZNF740, ZNF75A, ZNF76, ZNF763, ZNF766, ZNF767P, ZNF770, ZNF772, ZNF773, ZNF774, ZNF776, ZNF780A, ZNF780B, ZNF781, ZNF782, ZNF783, ZNF785, ZNF786,
ZNF787, ZNF79, ZNF790, ZNF790-AS1, ZNF791, ZNF792, ZNF793, ZNF793-AS1, ZNF799, ZNF800, ZNF805, ZNF808, ZNF81, ZNF814, ZNF818P, ZNF821, ZNF823, ZNF827, ZNF829, ZNF830, ZNF836, ZNF839, ZNF84, ZNF84-DT, ZNF841,
ZNF844, ZNF845, ZNF850, ZNF850-DT, ZNF860, ZNF862, ZNF875, ZNF876P, ZNF878, ZNF880, ZNF891, ZNF92, ZNFX1, ZNG1E, ZNHIT2, ZNHIT3, ZNHIT6, ZNRD2, ZRANB2, ZRANB2-DT, ZRSR2, ZSCAN1, ZSCAN16, ZSCAN16-AS1, ZSCAN18,
ZSCAN2, ZSCAN21, ZSCAN23, ZSCAN25, ZSCAN26, ZSCAN30, ZSCAN31, ZSCAN32, ZSCAN5A, ZSCAN5A-AS1, ZSCAN9, ZSWIM1, ZSWIM3, ZSWIM5, ZSWIM6, ZSWIM7, ZSWIM8, ZSWIM9, ZW10, ZWILCH, ZXDC, ZZEF1, ZZZ3
